Gene list: SOX10
Species: Homo sapiens
Database: Harmonizome dataset Pathway Commons Protein-Protein Interactions
Description: SRY (sex determining region Y)-box 10. This gene encodes a member of the SOX (SRY-related HMG-box) family of transcription factors involved in the regulation of embryonic development and in the determination of the cell fate. The encoded protein may act as a transcriptional activator after forming a protein complex with other proteins. This protein acts as a nucleocytoplasmic shuttle protein and is important for neural crest and peripheral nervous system development. Mutations in this gene are associated with Waardenburg-Shah and Waardenburg-Hirschsprung disease. [provided by RefSeq, Jul 2008] (NCBI Entrez Gene Database, 6663)
Link: http://www.ncbi.nlm.nih.gov/gene/6663
Set type: interacting protein
Association: protein-protein associations from low-throughput or high-throughput protein-protein interaction data
Measurement: association by data aggregation

Genes (31):
- JUN (Jun proto-oncogene, AP-1 transcription factor subunit)
- EPAS1 (endothelial PAS domain protein 1)
- SUMO3 (small ubiquitin like modifier 3)
- ALX4 (ALX homeobox 4)
- CDK6 (cyclin dependent kinase 6)
- PAX3 (paired box 3)
- HIVEP1 (HIVEP zinc finger 1)
- DLX5 (distal-less homeobox 5)
- HOXA3 (homeobox A3)
- POU3F2 (POU class 3 homeobox 2)
- TCF12 (transcription factor 12)
- SUMO1 (small ubiquitin like modifier 1)
- POU5F1 (POU class 5 homeobox 1)
- HNF4A (hepatocyte nuclear factor 4 alpha)
- HOXC4 (homeobox C4)
- PRRX2 (paired related homeobox 2)
- SP1 (Sp1 transcription factor)
- POU3F3 (POU class 3 homeobox 3)
- MEOX1 (mesenchyme homeobox 1)
- EGR2 (early growth response 2)
- PRRX1 (paired related homeobox 1)
- HHEX (hematopoietically expressed homeobox)
- UTF1 (undifferentiated embryonic cell transcription factor 1)
- CEBPA (CCAAT enhancer binding protein alpha)
- UBC (ubiquitin C)
- UBE2I (ubiquitin conjugating enzyme E2 I)
- EXOC5 (exocyst complex component 5)
- SUMO2 (small ubiquitin like modifier 2)
- NMI (N-myc and STAT interactor)
- PAX6 (paired box 6)
- OLIG2 (oligodendrocyte transcription factor 2)
